# OLIG1 (oligodendrocyte transcription factor 1)

Organism: Homo sapiens
Source: ChEA3 tissue library, breast
Content: genes co-expressed with the factor in samples of this tissue

Co-expressed genes (300):
OXGR1, ART3, PRSS33, LCN1P2, OR7E28P, FIGLA, MOK, GLIPR2, LRRC14B, RPRML, AMBN, RP11-844P9.2, COL9A1, MLC1, BSPRY, POLD2, H2AZ2, CTD-2104P17.1, KCNA2, MPZ, SIX2, GS1-388B5.2, SMIM24, CTC-412M14.5, EPHX1,
IMPA2, AQP5, OGFRL1, IL12RB2, ANTXRL, YBX2, RPL21P1, AC007325.4, TLX1, ADRA2B, YKT6, TLK1P1, BCL2A1, RP11-343H5.4, COX7A2, NME8, CBX5P1, LTO1, ILF2, RP4-724P12.1, PGAM1P3, CD83, KCNG3, CTD-3187F8.6, LMBRD1,
RP3-347M6.3, RP1-13D10.2, IGKV1OR2-6, RP1-107N3.2, RPL17P37, AC092664.1, CCL3L3, POU3F2, RPS15AP16, IL17RB, IGHV3-62, DASS-161H22.6, RXRG, ALOX5AP, AC092570.1, RP11-1074O12.1, TEX30, OR4C46, GUF1, POLR2B, CDKAL1, RETREG3, FAHD2A, RP13-228J13.8, RP11-304F15.5,
RP11-10L12.2, FOXD3, RP11-631M6.3, TMEM74, RP11-616L12.4, TLCD4-RWDD3, SLC6A12, PDE9A, RP11-231N9.1, MTCO1P17, TRAV26-1, RP11-504P24.5, SLC25A35, RP1-6P5.2, CHST4, AC010132.11, RP3-472M2.2, TMED4, CTD-2561J22.1, RP13-824C8.2, FCGR1CP, PLPPR3, SLC24A5, TM9SF2, ROPN1B,
AC013264.1, SCNM1, CLEC5A, CCL3, BTF3P13, UBE2D1, CCL3L1, AC023128.2, MFSD6L, PTP4A2, FRG2DP, GPR183, ARHGAP42P1, MIF, TYR, TNF, GJC3, PLXDC2, DCD, CBX1P1, SDR42E1, HADH, C1orf210, RGS17P1, BCAS2P2,
TECR, CCNG1P1, PITX1, ROPN1, LRRC8C, EN1, SLC5A4, CTD-2012J19.1, FAHD2B, HLA-DQA2, TMEM121B, HNRNPA3P8, PRSS16, SLED1, RPS2P41, RP11-578F21.1, HCAR3, IGHV3OR16-8, CCL4L2, NANOGP4, CLEC4F, PAPSS1, IGKV1D-27, CTD-2165H16.3, ZPBP2,
AC098831.4, PROK2, AC107982.4, PLPP2, NACAP2, RP11-378J18.10, MIEF1, RPL21P44, CTB-96E2.2, MMP8, CAPS, SLC25A14P1, P2RY13, OR7E158P, CYB5R2, AZGP1, PELI1, HOXD13, UBAC2, C11orf86, NAXD, DCT, CBX3P7, CD300LB, OR4K7P,
AC008984.7, CTB-70D19.1, AC013429.5, RP11-218E15.1, SPATS1, RP3-334F4.2, AMD1, OR2B11, TMEM87A, SMIM18, ZNF890P, RCAN1, NDUFAF4P2, S100A12, FOLR1, RP11-616M17.1, RP11-21I4.3, AP000445.1, CCL4, PCTP, PNP, DYNC1I1, ADGRG3, MYB, EDDM3A,
MLLT10P1, LLPAC-136A2.1, MTND5P32, RP11-452D12.1, SIRPD, TTLL4, PGLYRP1, QPCT, SMAP1, TUBGCP3, IGSF11, NAP1L4P1, ITGAL, PLP1, ADH5P2, RP11-697E2.6, RPS11P7, CTD-2522E6.4, ATP6V1G2-DDX39B, ANP32BP2, SPMIP4, PRKX, UGT2B26P, RPS3AP40, ICOSLG,
TAGAP, MTCO3P23, RPL29P7, RP11-15J10.9, AQP9, TREM1, RBMS1P1, RRP8, ODF4, MRPL37P1, MPP2, MSL2, CAPN3, AC073072.6, RP1-281H8.3, EEF1E1-BLOC1S5, RP11-422P24.9, AC006946.12, ZDHHC15, RP11-545A16.3, OR10Q1, TXNP1, MTND3P12, RP11-571F15.2, IL31,
SIX3, MORF4, RP11-263F14.3, TAFA5, NLRP3, SRP68P2, CHTOP, E2F1, RP11-467I20.3, LZTS1, TTYH2, FAM90A14, RP11-4K3__A.3, PIERCE2, KRT33A, CASP5, RP11-925D8.3, ARSH, UGP2, RP11-49E18.1, MZT1P2, CLEC4A, RPS20P21, BTF3L4P3, IGHV3-47,
NRTN, RP11-306I1.1, GPR19, RPL5P34, RP13-324D24.1, TMEM174, RP11-61G24.1, ADCK2, SUSD5, DBNL, RPL7L1P3, OR5K4, FOXM1, MAP2K6, KRTAP1-4, EPCIP, CTD-2410N18.1, IGBP1P1, TECRP1, RNASE6, MLF2, RPL18P10, RNASE2, RPS17P5, PURB
